microRNA set: protein K63-linked deubiquitination (GO:0070536)
Species: Mus musculus
Database: miEAA, GO Annotations indirect mature

microRNAs (49):
mmu-let-7b-5p, mmu-miR-1192, mmu-miR-1195, mmu-miR-1199-5p, mmu-miR-124-3p, mmu-miR-129-1-3p, mmu-miR-129-2-3p, mmu-miR-129-5p, mmu-miR-132-3p, mmu-miR-136-5p, mmu-miR-149-5p, mmu-miR-17-5p, mmu-miR-181a-5p, mmu-miR-1894-5p, mmu-miR-1896, mmu-miR-190a-5p, mmu-miR-19b-3p, mmu-miR-203-3p, mmu-miR-212-3p, mmu-miR-218-5p, mmu-miR-23a-3p, mmu-miR-24-3p, mmu-miR-26a-5p, mmu-miR-297a-5p, mmu-miR-29b-3p,
mmu-miR-301b-3p, mmu-miR-3064-5p, mmu-miR-3085-3p, mmu-miR-3089-5p, mmu-miR-3106-5p, mmu-miR-329-3p, mmu-miR-340-5p, mmu-miR-34b-5p, mmu-miR-362-3p, mmu-miR-362-5p, mmu-miR-384-3p, mmu-miR-452-3p, mmu-miR-466f-3p, mmu-miR-466i-3p, mmu-miR-466m-3p, mmu-miR-466o-3p, mmu-miR-466q, mmu-miR-495-3p, mmu-miR-5104, mmu-miR-546, mmu-miR-590-3p, mmu-miR-669n, mmu-miR-758-3p, mmu-miR-873a-5p
